# DG(18:1n7/0:0/22:1n9)

Organism: Homo sapiens
Source: Harmonizome dataset HMDB Metabolites of Enzymes
Set type: metabolite
Association: protein-metabolite associations by manual literature curation
Measurement: association by literature curation

Genes (108):
- RASSF1 (Ras association domain family member 1)
- LIPG (lipase G, endothelial type)
- TNS2 (tensin 2)
- ROCK2 (Rho associated coiled-coil containing protein kinase 2)
- CDC42BPB (CDC42 binding protein kinase beta)
- CDS1 (CDP-diacylglycerol synthase 1)
- ARHGEF28 (Rho guanine nucleotide exchange factor 28)
- PNLIPRP3 (pancreatic lipase related protein 3)
- BRAF (B-Raf proto-oncogene, serine/threonine kinase)
- DGAT2L6 (diacylglycerol O-acyltransferase 2 like 6)
- PRKCE (protein kinase C epsilon)
- TRPC7 (transient receptor potential cation channel subfamily C member 7)
- GAL3ST1 (galactose-3-O-sulfotransferase 1)
- PLPP1 (phospholipid phosphatase 1)
- TRPC3 (transient receptor potential cation channel subfamily C member 3)
- CDC42BPG (CDC42 binding protein kinase gamma)
- PLCG2 (phospholipase C gamma 2)
- DGKH (diacylglycerol kinase eta)
- PGS1 (phosphatidylglycerophosphate synthase 1)
- PLCH1 (phospholipase C eta 1)
- ARHGEF2 (Rho/Rac guanine nucleotide exchange factor 2)
- PLCD3 (phospholipase C delta 3)
- PLCB4 (phospholipase C beta 4)
- DGKQ (diacylglycerol kinase theta)
- PLEKHM1 (pleckstrin homology and RUN domain containing M1)
- LIPF (lipase F, gastric type)
- PRKCD (protein kinase C delta)
- PRKCB (protein kinase C beta)
- PRKCA (protein kinase C alpha)
- RASGRP2 (RAS guanyl releasing protein 2)
- PRKCZ (protein kinase C zeta)
- PLCD4 (phospholipase C delta 4)
- DGKA (diacylglycerol kinase alpha)
- PLCG1 (phospholipase C gamma 1)
- LIPE (lipase E, hormone sensitive type)
- PNLIP (pancreatic lipase)
- SLC27A1 (solute carrier family 27 member 1)
- MOGAT1 (monoacylglycerol O-acyltransferase 1)
- MOGAT2 (monoacylglycerol O-acyltransferase 2)
- PLCZ1 (phospholipase C zeta 1)
- SGMS1 (sphingomyelin synthase 1)
- DGKD (diacylglycerol kinase delta)
- SGMS2 (sphingomyelin synthase 2)
- AWAT2 (acyl-CoA wax alcohol acyltransferase 2)
- PRKCQ (protein kinase C theta)
- PLCB3 (phospholipase C beta 3)
- CEL (carboxyl ester lipase)
- AWAT1 (acyl-CoA wax alcohol acyltransferase 1)
- TRPC6 (transient receptor potential cation channel subfamily C member 6)
- PLCE1 (phospholipase C epsilon 1)
- PNPLA3 (patatin like domain 3, 1-acylglycerol-3-phosphate O-acyltransferase)
- RAF1 (Raf-1 proto-oncogene, serine/threonine kinase)
- MYO9B (myosin IXB)
- KSR1 (kinase suppressor of ras 1)
- PNLIPRP1 (pancreatic lipase related protein 1)
- PNLIPRP2 (pancreatic lipase related protein 2 (gene/pseudogene))
- CDIPT (CDP-diacylglycerol--inositol 3-phosphatidyltransferase)
- DGKE (diacylglycerol kinase epsilon)
- DGKG (diacylglycerol kinase gamma)
- DGKI (diacylglycerol kinase iota)
- MOGAT3 (monoacylglycerol O-acyltransferase 3)
- DGKK (diacylglycerol kinase kappa)
- DGAT2 (diacylglycerol O-acyltransferase 2)
- PRKD2 (protein kinase D2)
- DEF8 (differentially expressed in FDCP 8 homolog)
- DGAT1 (diacylglycerol O-acyltransferase 1)
- RAPGEF2 (Rap guanine nucleotide exchange factor 2)
- DAGLA (diacylglycerol lipase alpha)
- GMIP (GEM interacting protein)
- PITPNM1 (phosphatidylinositol transfer protein membrane associated 1)
- ROCK1 (Rho associated coiled-coil containing protein kinase 1)
- PLPP3 (phospholipid phosphatase 3)
- CIT (citron rho-interacting serine/threonine kinase)
- LIPC (lipase C, hepatic type)
- PRKCI (protein kinase C iota)
- ARHGAP29 (Rho GTPase activating protein 29)
- PRKCG (protein kinase C gamma)
- STAC3 (SH3 and cysteine rich domain 3)
- UNC13B (unc-13 homolog B)
- DGKB (diacylglycerol kinase beta)
- PRKCH (protein kinase C eta)
- PNPLA2 (patatin like domain 2, triacylglycerol lipase)
- VAV3 (vav guanine nucleotide exchange factor 3)
- AKAP13 (A-kinase anchoring protein 13)
- CDC42BPA (CDC42 binding protein kinase alpha)
- RASGRP4 (RAS guanyl releasing protein 4)
- PLCB2 (phospholipase C beta 2)
- PRKD3 (protein kinase D3)
- PLCH2 (phospholipase C eta 2)
- ARAF (A-Raf proto-oncogene, serine/threonine kinase)
- VAV2 (vav guanine nucleotide exchange factor 2)
- UNC13A (unc-13 homolog A)
- AGK (acylglycerol kinase)
- ARHGAP45 (Rho GTPase activating protein 45)
- PLCD1 (phospholipase C delta 1)
- CHPT1 (choline phosphotransferase 1)
- UNC13C (unc-13 homolog C)
- PLPP2 (phospholipid phosphatase 2)
- KSR2 (kinase suppressor of ras 2)
- PNPLA4 (patatin like domain 4, phospholipase and triacylglycerol lipase)
- PLCB1 (phospholipase C beta 1)
- DAGLB (diacylglycerol lipase beta)
- PCYT1A (phosphate cytidylyltransferase 1A, choline)
- RASGRP1 (RAS guanyl releasing protein 1)
- CDS2 (CDP-diacylglycerol synthase 2)
- PRKD1 (protein kinase D1)
- LPL (lipoprotein lipase)
- PLEKHM3 (pleckstrin homology domain containing M3)

Link: http://www.hmdb.ca/metabolites/HMDB56181
